Organism: Homo sapiens
Source: Enrichr library Rare Diseases AutoRIF Gene Lists
Set type: genes associated with a disease
Resource: https://amp.pharm.mssm.edu/geneshot/

Genes (128):
ACR ADA ADM ARC BAD BCHE BCR BOLL C2 C3 C5 C6 C7 CA2 CALCA CASP1 CASP3 CCL2 CCL20 CCL4 CD14 CD1A CD34 CD4 CD40
CD55 CD63 CD68 CD86 CDC42 CFP CFTR CHIA CHUK CIT COIL CR1 CRP CSF3R DST EDA EMB ERAS FAS FEV FGR FOXP3 GAA GALP GATA2
GDA GLS GNLY GPI HCK HEXA HP HRC IFNGR1 IKBKB IKBKE IL10 IL12A IL18 IL6 INHA ITCH KIT KL KLRK1 KY LBP LEPR LIPA LPA
M6PR MAK MAL MALL MARCO MICA MIF MOK MOS MSC MSN MYC MYD88 NCR2 NCR3 NLRP3 NMS NODAL NTM OAT PALM PGLS PIP POLE POLL
POR PRF1 PSME1 PYCARD RHO RPSA SCT SLC11A1 SMS SP2 SRC SRL ST18 STAR TANK TAT TERT TLR1 TLR2 TLR4 TLR6 TNF TOP2A TREM1 TST
TUB TYR VIT

Gene list: Mycobacterium Kansasii
